# hyaluronan catabolic process

Organism: Homo sapiens
Source: Harmonizome dataset GO Biological Process Annotations 2015
Set type: biological process

The chemical reactions and pathways resulting in the breakdown of hyaluronan, the naturally occurring anionic form of hyaluronic acid, any member of a group of glycosaminoglycans, the repeat units of which consist of beta-1,4 linked D-glucuronyl-beta-(1,3)-N-acetyl-D-glucosamine. (Gene Ontology, GO_0030214)

Genes (15):
HYAL3, HYAL1, HEXA, HYAL2, TGFB1, STAB2, LYVE1, HMMR, CHP1, CEMIP, CD44, SLC9A1, FGF2, GUSB, HEXB

Link: http://amigo.geneontology.org/amigo/term/GO:0030214
